# PHLPP2

Organism: Homo sapiens
Source: miEAA, NPInter mature

microRNAs (26):
- hsa-miR-1283
- hsa-miR-1537-3p
- hsa-miR-181a-3p
- hsa-miR-183-3p
- hsa-miR-205-3p
- hsa-miR-25-3p
- hsa-miR-302c-3p
- hsa-miR-3074-3p
- hsa-miR-32-3p
- hsa-miR-363-3p
- hsa-miR-367-3p
- hsa-miR-373-3p
- hsa-miR-409-3p
- hsa-miR-4282
- hsa-miR-466
- hsa-miR-499a-3p
- hsa-miR-548c-3p
- hsa-miR-556-3p
- hsa-miR-607
- hsa-miR-616-3p
- hsa-miR-627-5p
- hsa-miR-633
- hsa-miR-769-3p
- hsa-miR-924
- hsa-miR-92a-1-5p
- hsa-miR-92b-3p
